# chemical compound accumulation: decreased (N-oleoylphytosphingosine)

Organism: Saccharomyces cerevisiae S288C
Source: Saccharomyces Genome Database phenotype annotations

Genes whose perturbation gives this phenotype (5):
- KAR3 (Kar3p): null, classical genetics, hydroxyurea (7.5mg/ml), hydroxyurea-induced increase in the quantity of phytoceramides, especially C18:1, that is observed i PMID:32205408
- BUB1 (protein kinase BUB1): null, classical genetics, hydroxyurea (7.5mg/ml), hydroxyurea-induced increase in the quantity of phytoceramides, especially C18:1, that is observed i PMID:32205408
- BIM1 (microtubule-binding protein BIM1): null, classical genetics, hydroxyurea (7.5mg/ml), hydroxyurea-induced increase in the quantity of phytoceramides, especially C18:1, that is observed i PMID:32205408
- MAD1 (coiled-coil domain-containing protein MAD1): null, classical genetics, hydroxyurea (7.5mg/ml), hydroxyurea-induced increase in the quantity of phytoceramides, especially C18:1, that is observed i PMID:32205408
- ISC1 (inositol phosphosphingolipid phospholipase): null, classical genetics, hydroxyurea (7.5mg/ml), hydroxyurea-induced increase in the quantity of phytoceramides, especially C18:1, that is observed i PMID:32205408

Parent terms: is a chemical compound accumulation: decreased
